Alpha catenins (CTNNA)
Homo sapiens, HGNC gene groups

Identifier: HGNC group 1543
Parent terms: subgroup of Catenins

Members (3):
- CTNNA1 (catenin alpha 1)
- CTNNA2 (catenin alpha 2)
- CTNNA3 (catenin alpha 3)
